Voltage-gated T-type calcium channel (T-CaC)
Therapeutic Target Database, clinical trial target

Class: Voltage-gated ion channel

Drugs by highest clinical status
Phase 2: CX-8998 (modulator)
